H3K9me3_Brain Cingulate Gyrus
Homo sapiens, Harmonizome dataset Roadmap Epigenomics Histone Modification Site Profiles

Set type: histone modification site profile
Association: gene-histone modification site profile associations by modification of histone near gene in cell or tissue
Measurement: histone DNA-binding by ChIP-seq

Genes (55):
- HOXD3 (homeobox D3)
- OR4K1 (olfactory receptor family 4 subfamily K member 1)
- LOC285593
- CDC27 (cell division cycle 27)
- CYP2F1 (cytochrome P450 family 2 subfamily F member 1)
- DOCK2 (dedicator of cytokinesis 2)
- CTAGE1 (cutaneous T cell lymphoma-associated antigen 1)
- LINC00466 (long independently transcribed non-coding RNA 466)
- SULT1C3 (sulfotransferase family 1C member 3)
- ZNF717 (zinc finger protein 717)
- LOC730159
- MIR525 (microRNA 525)
- MIR105-1 (microRNA 105-1)
- ZNF75A (zinc finger protein 75A)
- CRISP2 (cysteine rich secretory protein 2)
- SNORD115-3 (small nucleolar RNA, C/D box 115-3)
- OR10J5 (olfactory receptor family 10 subfamily J member 5)
- FRG1 (FSHD region gene 1)
- MIR519B (microRNA 519b)
- HOXA5 (homeobox A5)
- PRSS38 (serine protease 38)
- ARHGAP39 (Rho GTPase activating protein 39)
- LOC100500773
- HOXB6 (homeobox B6)
- MSL3B (MSL complex subunit 3B)
- C10orf53 (chromosome 10 open reading frame 53)
- KLF14 (KLF transcription factor 14)
- CSRP3 (cysteine and glycine rich protein 3)
- OR10H3 (olfactory receptor family 10 subfamily H member 3)
- LOC400685
- SNORD115-22 (small nucleolar RNA, C/D box 115-22)
- RIMBP2 (RIMS binding protein 2)
- ZIK1 (zinc finger protein interacting with K protein 1)
- TSG1 (tumor suppressor TSG1)
- OR4X1 (olfactory receptor family 4 subfamily X member 1)
- SNORD115-28 (small nucleolar RNA, C/D box 115-28)
- BIRC8 (baculoviral IAP repeat containing 8)
- MIR523 (microRNA 523)
- SNORA70C (small nucleolar RNA, H/ACA box 70C)
- OOEP (oocyte expressed protein)
- HSP90AA4P (heat shock protein 90 alpha family class A member 4, pseudogene)
- TREML3P (triggering receptor expressed on myeloid cells like 3, pseudogene)
- XCR1 (X-C motif chemokine receptor 1)
- PCDHB11 (protocadherin beta 11)
- SEL1L2 (SEL1L2 adaptor subunit of SYVN1 ubiquitin ligase)
- OR4K14 (olfactory receptor family 4 subfamily K member 14)
- H3C6 (H3 clustered histone 6)
- LINC00442 (long independently transcribed non-coding RNA 442)
- MIR196B (microRNA 196b)
- ACTL8 (actin like 8)
- TIGD7 (tigger transposable element derived 7)
- CRACD (capping protein inhibiting regulator of actin dynamics)
- LOC100507600
- PCDHB4 (protocadherin beta 4)
- ROCK1P1 (Rho associated coiled-coil containing protein kinase 1 pseudogene 1)
